# interthalamic adhesion

Organism: Mus musculus
Source: Alliance of Genome Resources curated wild-type expression
Aspect: anatomical structure

Genes expressed here (1):
- Lypd1 (Ly6/Plaur domain containing 1): (TS23, RNA in situ) PMID:21267068

Identifier: EMAPA:18546
Parent terms: part of thalamus
